# GOCC_APOLIPOPROTEIN_B_MRNA_EDITING_ENZYME_COMPLEX

Organism: Homo sapiens
Source: MSigDB 2026.2.Hs, GO cellular component

apolipoprotein B mRNA editing enzyme complex

Members (6):
- APOBEC1 (apolipoprotein B mRNA editing enzyme catalytic subunit 1)
- RBM47 (RNA binding motif protein 47)
- APOBEC3F (apolipoprotein B mRNA editing enzyme catalytic subunit 3F)
- APOBEC3G (apolipoprotein B mRNA editing enzyme catalytic subunit 3G)
- RBM46 (RNA binding motif protein 46)
- A1CF (APOBEC1 complementation factor)

Exact source: GO:0030895
